intercellular canaliculus
Xenopus tropicalis, Gene Ontology annotations

An extremely narrow tubular channel located between adjacent cells. An instance of this is the secretory canaliculi occurring between adjacent parietal cells in the gastric mucosa of vertebrates.

Identifier: GO:0046581
Parent terms: is a cell-cell junction
Aspect: cellular component
Evidence codes: IBA biological aspect of ancestor

Genes annotated directly (2):
- LOC100145115 (uncharacterized LOC100145115): is active in, IBA
- stard10 (StAR related lipid transfer domain containing 10): is active in, IBA
